Relations of Homo sapiens STX18 in MSigDB transcription factor motif sets, through Pathway Commons

STX18 has its expression controlled by CEBPA; CEBPB; FOXO4; HAND1; NF1; RFX1.